# phospholipid scramblase activity

Organism: Candida albicans SC5314
Source: Gene Ontology annotations
Aspect: molecular function
Evidence codes: IBA biological aspect of ancestor; IEA electronic annotation

Catalysis of the movement of phospholipids from one membrane bilayer leaflet to the other, by an ATP-independent mechanism.

Genes annotated directly (3):
- ATG9 (autophagy protein): enables, IBA
- CAALFM_C504420WA (uncharacterized protein): enables, IEA; IBA
- IST2 (Ist2p): enables, IBA

Identifier: GO:0017128
Parent terms: is a intramembrane lipid carrier activity
